Organism: Candida tropicalis MYA-3404
Source: Gene Ontology annotations
Aspect: molecular function
Evidence codes: IEA electronic annotation

Genes annotated directly (2):
- ADE8 (phosphoribosylglycinamide formyltransferase): enables, IEA
- FMT1 (methionyl-tRNA formyltransferase): enables, IEA

Further genes annotated to more specific terms (5):
- CTRG_04309 (3-methyl-2-oxobutanoate hydroxymethyltransferase)
- ADE17 (bifunctional phosphoribosylaminoimidazolecarboxamide formyltransferase/IMP cyclohydrolase)
- SHM1 (glycine hydroxymethyltransferase)
- SHM2 (glycine hydroxymethyltransferase)
- GCV1 (glycine decarboxylase subunit T)

GO term: hydroxymethyl-, formyl- and related transferase activity
Catalysis of the transfer of a hydroxymethyl- or formyl group from one compound (donor) to another (acceptor).
Identifier: GO:0016742
Parent terms: is a transferase activity, transferring one-carbon groups
Child terms with annotated genes: 3-methyl-2-oxobutanoate hydroxymethyltransferase activity (1); aminomethyltransferase activity (1); glycine hydroxymethyltransferase activity (2); phosphoribosylaminoimidazolecarboxamide formyltransferase activity (1); phosphoribosylglycinamide formyltransferase activity (1)
